Organism: Nakaseomyces glabratus CBS 138
Source: Gene Ontology annotations
Aspect: molecular function
Evidence codes: IEA electronic annotation

Genes annotated directly (1):
- CAGL0M12881g: enables, IEA

GO term: dihydroorotate dehydrogenase activity
Catalysis of the reaction: (S)-dihydroorotate + A = AH(2) + orotate.
Identifier: GO:0004152
Parent terms: is a oxidoreductase activity, acting on the CH-CH group of donors
